# cartilage development involved in endochondral bone morphogenesis

Organism: Macaca mulatta
Source: Gene Ontology annotations
Aspect: biological process
Evidence codes: IEA electronic annotation

The process whose specific outcome is the progression of the cartilage that will provide a scaffold for mineralization of endochondral bones.

Genes annotated directly (1):
- TRPV4 (transient receptor potential cation channel subfamily V member 4): involved in, IEA

Further genes annotated to more specific terms (6):
- CER1 (cerberus 1, DAN family BMP antagonist)
- SOX9 (SRY-box transcription factor 9)
- RARG (retinoic acid receptor gamma)
- NPPC (natriuretic peptide C)
- NPR2 (natriuretic peptide receptor 2)
- ATF2 (activating transcription factor 2)

Identifier: GO:0060351
Parent terms: is a cartilage development; part of endochondral bone morphogenesis
Child terms with annotated genes: chondrocyte differentiation involved in endochondral bone morphogenesis (4); growth plate cartilage development (6)
